Organism: Homo sapiens
Source: miEAA, miRBase Seed family mature

microRNAs (1):
hsa-miR-4425

microRNA set: GUUGGGA
